# cellular response to light stimulus

Organism: Sus scrofa
Source: Gene Ontology annotations
Aspect: biological process
Evidence codes: IBA biological aspect of ancestor; IEA electronic annotation

Any process that results in a change in state or activity of a cell (in terms of movement, secretion, enzyme production, gene expression, etc.) as a result of a light stimulus, electromagnetic radiation of wavelengths classified as infrared, visible or ultraviolet light.

Genes annotated directly (1):
- TRPM1 (transient receptor potential cation channel subfamily M member 1): involved in, IEA

Genes annotated directly: involved in, IBA (5):
RHO, RRH, OPN5, OPN1SW, RGR

Further genes annotated to more specific terms (51):
MMP2, XPA, METTL3, PDE6C, MAP3K20, CUL4A, SDE2, HYAL1, MYC, NPM1, SMPD1, GDF1, H2AC25, POLD3, AURKB, PPID, ERCC4, MC1R, MMP3, TMEM161A, RHBDD1, MMP9, CUL4B, PARP1, RHNO1,
ERCC1, CDKN1A, NEDD4, SLC24A4, DDB2, MAPK14, MAPK13, BAK1, POLK, CASP9, STK11, XPC, RPL26, EIF2S1, MMP1, ZBTB1, COPS9, INO80, HYAL2, ATR, ACTR5, TIMP1, N4BP1, DSG1, RBX1,
AQP1

Identifier: GO:0071482
Parent terms: is a response to light stimulus; is a cellular response to radiation
Child terms with annotated genes: G protein-coupled opsin signaling pathway (2); cellular response to UV (51); cellular response to light intensity (1)
